GMP synthase activity
Candida albicans SC5314, Gene Ontology annotations

Catalysis of the reaction: ATP + XMP + NH4+ = AMP + diphosphate + GMP + 2H+.

Identifier: GO:0003921
Parent terms: is a ligase activity, forming carbon-nitrogen bonds; part of GMP synthase (glutamine-hydrolyzing) activity
Aspect: molecular function
Evidence codes: IBA biological aspect of ancestor

Genes annotated directly (1):
- GUA1 (GMP synthase (glutamine-hydrolyzing)): enables, IBA
